skin papilloma
Homo sapiens, Harmonizome dataset DISEASES Text-mining Gene-Disease Association Evidence Scores

Set type: disease
Association: gene-disease associations from automated text-mining of biomedical literature
Measurement: association by text-mining

Genes (32):
SP8, HTR1E, ODC1, SMARCAL1, FOSL1, EIF2AK4, IRF9, KRTAP11-1, RPS6KA1, HRAS, IFNAR1, ARRB1, CA3, RELB, MYD88, TYR, PTEN, RARB, GSTM2, AHR, IDO1, RELA, CDKN1A, CASP3, CHEK1,
PCNA, REL, RPS6KB1, AKT1, GNAS, TNF, IGF1R
